Organism: Schizosaccharomyces pombe
Source: PomBase single-locus phenotype annotations

Genes whose perturbation gives this phenotype (35):
- act1 (actin): GFP-act1 (fusion_or_chimera, Knockdown, cell growth assay) PMID:20587778
- bgs2 (spore wall 1,3-beta-glucan synthase catalytic subunit Bgs2): bgs2::his3 (disruption, Null, cell growth assay) PMID:11069657; bgs2delta (deletion, cell growth assay) PMID:10922478
- cdk9 (P-TEFb-associated cyclin-dependent protein kinase Cdk9): cdk9deltaC (partial_amino_acid_deletion, Not assayed or wild type, cell growth assay) PMID:16428435
- ctp1 (CtIP family endonuclease): ctp1-30 (other, Not assayed or wild type, cell growth assay) PMID:26130711; ctp1-1 (amino_acid_mutation, Not assayed or wild type, cell growth assay) PMID:26130711; ctp1-8 (amino_acid_deletion_and_mutation, Not assayed or wild type, cell growth assay) PMID:26130711; 7 more
- cut9 (anaphase-promoting complex TPR lobe subcomplex subunit Cut9/Apc6): cut9-G412D (amino_acid_mutation, Not assayed or wild type, cell growth assay) PMID:7798319
- drp1 (RINT1 family protein): drp1delta (deletion, cell growth assay) PMID:25269894
- eme1 (Holliday junction resolvase subunit Eme1): eme1delta (deletion, cell growth assay) PMID:11719193
- erg6 (sterol 24-C-methyltransferase Erg6): erg6delta (deletion, microscopy) PMID:18310029
- ino80 (chromatin-remodeling ATPase Ino80): ino80delta (deletion, cell growth assay) PMID:19933844
- lsd2 (histone demethylase SWIRM2): lsd2delta (deletion, cell growth assay) PMID:17371846
- meu10 (GPI-anchored protein Meu10): meu10-C120delta (partial_amino_acid_deletion, Not assayed or wild type, cell growth assay) PMID:11895484; meu10-N117delta (partial_amino_acid_deletion, Not assayed or wild type, cell growth assay) PMID:11895484; meu10delta (deletion, cell growth assay) PMID:11895484
- mis4 (adherin Mis4): mis4delta (deletion, cell growth assay) PMID:9808627
- mre11 (Mre11 nuclease): mre11delta (deletion, cell growth assay) PMID:15238514; mre11delta (deletion, cell growth assay) PMID:17936710; mre11delta (deletion, cell growth assay) PMID:19211838; 2 more
- mrp1 (ncRNA): mrp1delta (deletion, cell growth assay) PMID:8553696
- mug135 (protein mug135): tdk1+ (wild_type, Ectopic, cell growth assay) PMID:39485800
- mus81 (Holliday junction resolvase subunit Mus81): mus81-DD (amino_acid_mutation, Not assayed or wild type, cell growth assay) PMID:11719193; mus81delta (deletion, cell growth assay) PMID:11719193
- nda3 (beta-1 tubulin): ben1- (unknown, Not assayed or wild type, cell growth assay) PMID:6887245
- npg1 (GTPase regulator): npg1delta (deletion, cell growth assay) PMID:25146394
- nse4 (non-structural maintenance of chromosome element 4): nse4-L62C,T65R (amino_acid_mutation, Not assayed or wild type, cell growth assay) PMID:32546830
- nup124 (nucleoporin Nup124): nup124delta (deletion, cell growth assay) PMID:10409764
- phf1 (PHD finger domain-containing protein Phf1): phf1delta (deletion, cell growth assay) PMID:17371846
- phf2 (Lsd1/2 complex PHD finger domain-containing protein Phf2): phf2delta (deletion, cell growth assay) PMID:17371846
- pik3 (phosphatidylinositol 3-kinase Pik3): pik3delta (deletion, microscopy) PMID:12557273; pik3delta (deletion, cell growth assay) PMID:15189449
- pkd2 (plasma membrane TRP-like calcium ion channel Pkd2): pkd2delta (deletion, cell growth assay) PMID:31116668
- rad50 (DNA repair protein Rad50): rad50delta (deletion, cell growth assay) PMID:15238514
- rad52 (DNA recombination mediator Rad52 (previously Rad22)): rad52delta (deletion, cell growth assay) PMID:8290356
- rgf3 (RhoGEF for Rho1, Rgf3): rgf3delta (deletion, cell growth assay) PMID:15546915
- rpb1 (DNA-directed RNA polymerase II subunit Rpb1): rpb1-deltaCTD (partial_amino_acid_deletion, Not assayed or wild type, cell growth assay) PMID:20605454
- shk1 (PAK-like kinase Shk1): shk1delta (deletion, cell growth assay) PMID:9660817
- spo5 (meiotic RNA-binding protein 1): spo5delta (deletion, cell growth assay) PMID:16896214; spo5-C (partial_amino_acid_deletion, Not assayed or wild type, cell growth assay) PMID:16896214
- spt16 (histone H2A-H2B chaperone, FACT complex subunit Spt16): spt16delta (deletion, cell growth assay) PMID:17614284
- sum3 (translation initiation RNA helicase Sum3): sum3delta (deletion, cell growth assay) PMID:11711540
- syb1 (synaptobrevin family receptor): syb1delta (deletion, cell growth assay) PMID:12565827
- vps17 (retromer complex subunit Vps17): vps17delta (deletion, cell growth assay) PMID:15189449; vps17-RR (amino_acid_mutation, Not assayed or wild type, cell growth assay) PMID:15189449
- vps5 (retromer complex subunit Vps5): vps5delta (deletion, cell growth assay) PMID:15189449

Phenotype: inviable spore population
A cell population phenotype in which none of the cells in a population of spores are viable. Inviable spores do not germinate.
Identifier: FYPO:0002150
Synonyms: inviable population of spores; lethal in spore population
Parent terms: is a inviable cell population
